Ginkgo biloba: curated Gene Ontology annotations
Source: UniProt-GOA
Evidence codes: IDA direct assay; IMP mutant phenotype; ISS sequence or structural similarity; NAS non-traceable author statement; TAS traceable author statement

D-mannose binding (molecular function, GO:0005537)
- GNK2 (Antifungal protein ginkbilobin-2): enables, IDA PMID:25139159

actin binding (molecular function, GO:0003779)
- GNK2: enables, IDA PMID:26315821

aspartic-type endopeptidase inhibitor activity (molecular function, GO:0019828)
- GNK2: enables, IDA PMID:17338634

oxidoreductase activity, acting on NAD(P)H, oxygen as acceptor (molecular function, GO:0050664)
- IRL1 (Phenylcoumaran benzylic ether reductase IRL1): enables, IDA PMID:23459862

defense response to bacterium (biological process, GO:0042742)
- GNK1 (Antifungal protein ginkbilobin-1): involved in, IDA PMID:11118300

defense response to fungus (biological process, GO:0050832)
- GNK1: involved in, IDA PMID:11118300
- GNK2: involved in, IMP PMID:25139159; involved in, IDA PMID:17338634

flavonoid biosynthetic process (biological process, GO:0009813)
- Q5XLY0 (Putative anthocyanidin reductase): involved in, ISS

induction of programmed cell death (biological process, GO:0012502)
- GNK2: involved in, NAS PMID:26315821

lignan biosynthetic process (biological process, GO:0009807)
- IRL1: involved in, IDA PMID:23459862

negative regulation of cell population proliferation (biological process, GO:0008285)
- GNK1: involved in, TAS PMID:11118300

extracellular region (cellular component, GO:0005576)
- GNK2: located in, IDA PMID:26315821
- P85317 (Peroxidase): located in, ISS
